Organism: Pseudomonas aeruginosa PAO1
Source: Gene Ontology annotations
Aspect: biological process
Evidence codes: IBA biological aspect of ancestor

Genes annotated directly (2):
- PA1469 (hypothetical protein): involved in, IBA
- PA4543 (hypothetical protein): involved in, IBA

GO term: regulation of purine nucleotide metabolic process
Any process that modulates the frequency, rate or extent of purine nucleotide metabolic process.
Identifier: GO:1900542
Synonyms: regulation of purine nucleotide metabolism
Parent terms: is a regulation of nucleotide metabolic process
Regulates: regulates purine nucleotide metabolic process
